# hyperostosis

Organism: Homo sapiens
Source: Harmonizome dataset GeneRIF Biological Term Annotations
Set type: biological term
Association: gene-biological term associations from literature-supported statements describing functions of genes
Measurement: association by literature curation

A bone remodeling disease that results in an abnormal growth of located_in bone. (Human Disease Ontology, DOID_205)

Genes (8):
- ADAM28 (ADAM metallopeptidase domain 28)
- BMP1 (bone morphogenetic protein 1)
- COL1A1 (collagen type I alpha 1 chain)
- GALNT3 (polypeptide N-acetylgalactosaminyltransferase 3)
- LOXL2 (lysyl oxidase like 2)
- MMP13 (matrix metallopeptidase 13)
- MMP14 (matrix metallopeptidase 14)
- MMP2 (matrix metallopeptidase 2)
